Organism: Homo sapiens
Source: DisGeNET, all sources
Class: Finding

Score 0.1 to 0.3 (12):
- DHCR7 (7-dehydrocholesterol reductase)
- EVC (EvC ciliary complex subunit 1)
- INSR (insulin receptor)
- LMNA (lamin A/C)
- NFIX (nuclear factor I X)
- RPS6KA3 (ribosomal protein S6 kinase A3)
- APC2 (APC regulator of Wnt signaling pathway 2)
- SPECC1L (sperm antigen with calponin homology and coiled-coil domains 1 like)
- ADNP (activity dependent neuroprotector homeobox)
- SETD2 (SET domain containing 2, histone lysine methyltransferase)
- NSD1 (nuclear receptor binding SET domain protein 1)
- EVC2 (EvC ciliary complex subunit 2)

Disease: Premature tooth eruption
UMLS: C0266054
